# mitochondrial coenzyme A transmembrane transport

Organism: Macaca mulatta
Source: Gene Ontology annotations
Aspect: biological process
Evidence codes: IEA electronic annotation

The process in which coenzyme A is transported across a mitochondrial membrane, into or out of the mitochondrion.

Genes annotated directly (1):
- SLC25A42 (solute carrier family 25 member 42): involved in, IEA

Identifier: GO:1990559
Parent terms: is a coenzyme A transmembrane transport
